Gene set: infarctions
Species: Homo sapiens
Database: Harmonizome dataset GeneRIF Biological Term Annotations
Set type: biological term
Association: gene-biological term associations from literature-supported statements describing functions of genes
Measurement: association by literature curation

Genes (13):
A2M, AGT, APP, CYP2J2, F5, HBA1, IL6, KLK3, LPL, MAPT, MTHFR, PON1, PROS1
